ZNF548 (zinc finger protein 548)
Homo sapiens, ChEA3 tissue library, liver

Content: genes co-expressed with the factor in samples of this tissue

Co-expressed genes (300):
ZNF225, ZNF549, ZNF708, SF3B1, ZNF154, GPBP1, ZNF224, ZNF431, SMC5, ZNF525, ZNF721, ZNF17, RBM39, ATAD2B, PCF11, MCTP2, ZNF417, RAPGEF6, DMTF1, MTF2, RBM5, LNPEP, ZNF266, RICTOR, SMCHD1,
MALT1, ZNF493, ZNF419, RP11-488L18.4, INO80D, ZNF551, BRAF, ZNF304, ZNF675, ZNF529, HP1BP3, TTC21B, ZNF84, ZNF550, EDRF1, MED17, SENP6, ZNF141, SRSF5, ZNF264, ZNF671, SP3, NKTR, ZNF543, PPP6R3,
NSD3, TRIM52, FAM13B, MRE11, ZNF571, ZNF234, DENND6A, S100PBP, ZCCHC8, ZNF445, ANKRD36, ZNF780B, ELF2, ZNF418, ORC2, CDC14A, PAXBP1, ZBTB1, ZNF254, ZRANB2, ZNF845, CENPC, NCBP3, DNAJB14, ZNF611,
ZNF235, RBM26, ZNF136, RBM12B, CHD2, ZNF776, ZNF137P, ZNF256, CCNT2, PDE7A, ZNF813, ZNF44, FBXO11, NPIPB9, MORC3, ZNF211, CTDSPL2, ZNF772, ARAP2, RASGRP1, BRWD1, BCLAF3, RSRC2, ZNF43, RPS6KB1,
HAUS3, SYNRG, CREBZF, ZBTB35, RASA2, ZNF655, GLCCI1, MCPH1, LRIG2, NAA16, OGA, MDM4, ZNF182, ZNF559, PPP4R3A, ZFP30, ZNF736, CREB1, DDX3X, ZNF197, MATR3, ZNF701, ZNF530, CASD1, ZNF841,
U2SURP, TMEM161B, KRIT1, MDM2, SMG1P5, RP11-705C15.2, SMG1, RGPD8, ZNF207, TAF1, KMT2A, ZSCAN12, ZNF227, VPS13A, RSRP1, CEP295, EPC1, GMCL1, EMSY, GTF2H2, ZNF329, BIRC6, DDX6, HNRNPU, MSL2,
SMG1P2, ZBTB11, ZNF737, TUT4, CLASP2, ZNF606, KDM6A, STK4, CHD1, ZNF195, ZNF101, N4BP2L2, ZGRF1, ZNF667, ZNF765, GTF2I, ZNF674, CLK1, ZNF91, ZNF432, USP34, TPM3P9, PTPN4, KRABD5, INTS6L,
CEP95, SCAF8, ZNF292, KMT2C, HYCC2, ZNF273, INPP5D, RESF1, NIPBL, USP25, ZNF420, ZNF160, ZDHHC17, ZNF875, MARCHF7, SETD2, PRPF39, GPATCH8, ZNF567, ZNF605, FNBP4, PDCD4, ZNF614, SMG1P7, USP49,
ATM, DDX5, NAA25, MAP3K1, SLC12A6, ZNF621, HIPK1, SREK1, ZNF791, CYLD, MED13L, ZNF544, CEP97, EPB41L4A, INPP4A, CEP135, ZNF345, HNRNPA2B1, PIKFYVE, SUGP2, CFLAR, ZNF274, MYSM1, ARHGAP26, LCOR,
SASS6, RP11-33B1.1, NPHP3, ZNF28, CTD-2245F17.3, ZNF678, TOGARAM2, CCDC14, PTBP2, PNISR, NFAT5, VPS13B, ZNF430, ATF7IP, DNAJC27, STAT4, ZNF808, ZNF124, KDM4C, REV3L, PTAR1, CEP192, USP33, GCC2, SRSF10,
MIER3, MAPKAPK5, NR2C2, RC3H1, SENP7, ZFX, ZNF891, ZNF711, UBN2, USP47, FBXW7, PHC3, ZNF566, ZNF519, ZNF649, SCAF11, ZNF559-ZNF177, GK5, TOP2B, SMAD2, TOX, KDM5A, TRIM33, ZNF383, WRN,
DYRK1A, QSER1, ZNF600, CLASP1, ARID4B, CAPN7, ZNF850, LINC01347, AGO2, KANSL1, BTAF1, ZNF8, CRAMP1, GPATCH2L, ZNF585A, ZNF805, LRCH3, RASA1, ZNF793, DZIP3, BTG1, DHX15, OFD1, ZNF510, KMT2E
